Organism: Homo sapiens
Source: Enrichr library GO Biological Process 2026
Set type: genes annotated to a Gene Ontology biological process
Resource: http://www.geneontology.org/

Genes (10):
- AGT (angiotensinogen)
- CAMK2D (calcium/calmodulin dependent protein kinase II delta)
- COMMD1 (copper metabolism domain containing 1)
- NEDD4 (NEDD4 E3 ubiquitin protein ligase)
- NEDD4L (NEDD4 like E3 ubiquitin protein ligase)
- OSR1 (odd-skipped related transcription factor 1)
- PRKCE (protein kinase C epsilon)
- STK39 (serine/threonine kinase 39)
- WNK1 (WNK lysine deficient protein kinase 1)
- WNK4 (WNK lysine deficient protein kinase 4)

Gene list: Negative Regulation of Sodium Ion Transport (GO:0010766)
